# ETS2 (ETS proto-oncogene 2, transcription factor)

Organism: Homo sapiens
Source: ChIP-Atlas target genes
Method: ChIP-seq peaks within 1 kb of the transcription start site, averaged over public experiments; at most 1,000 genes are listed

Genes ranked by mean peak score (46):
OPLAH, SNAP29, PI4KA, BCLAF1, SPRED1, UFD1, CDC45, ANKRD12, NIP7, COG8, MRPL40, HIRA, DDX5, DPP9, NUBP1, WDR74, CETN1, WASL, PLEKHG2, CMIP, ZSCAN31, ATG101, ANTKMT, TMEM222, MRPL53,
ZBTB45, PAFAH2, FEM1A, ADNP, SCFD1, PRCC, STK40, DHX40, MED15, ST3GAL2, RBBP5, DVL2, UCKL1, FLOT1, PPIL2, CCDC90B, MYC, CSF1R, TMEM158, SYK, AURKB
